Organism: Sus scrofa
Source: Gene Ontology annotations
Aspect: biological process
Evidence codes: IEA electronic annotation

Genes annotated directly (1):
- LTBR (lymphotoxin beta receptor): involved in, IEA

Further genes annotated to more specific terms (26):
- LRRC17 (leucine rich repeat containing 17)
- AIRE (autoimmune regulator)
- TGFB1 (transforming growth factor beta 1)
- SHH (sonic hedgehog signaling molecule)
- LTA (lymphotoxin alpha)
- HES1 (hes family bHLH transcription factor 1)
- CDH17 (cadherin 17)
- SBDS (SBDS ribosome maturation factor)
- TCF21 (transcription factor 21)
- PITX2 (paired like homeodomain 2)
- NFKBIZ (NFKB inhibitor zeta)
- NKX2-5 (NK2 homeobox 5)
- RET (ret proto-oncogene)
- ARTN (artemin)
- PTPRC (protein tyrosine phosphatase receptor type C)
- LRP5 (LDL receptor related protein 5)
- FOXE1 (forkhead box E1)
- ZBTB1 (zinc finger and BTB domain containing 1)
- PCID2 (PCI domain containing 2)
- ADAM17 (ADAM metallopeptidase domain 17)
- RIPK3 (receptor interacting serine/threonine kinase 3)
- FOXN1 (forkhead box N1)
- CXCR5 (C-X-C motif chemokine receptor 5)
- FGF10 (fibroblast growth factor 10)
- EPHB3 (EPH receptor B3)
- HAND2 (heart and neural crest derivatives expressed 2)

GO term: hematopoietic or lymphoid organ development
The process whose specific outcome is the progression of any organ involved in hematopoiesis (also known as hemopoiesis) or lymphoid cell activation over time, from its formation to the mature structure. Such development includes differentiation of resident cell types (stromal cells) and of migratory cell types dependent on the unique microenvironment afforded by the organ for their proper differentiation.
Identifier: GO:0048534
Synonyms: haematopoietic or lymphoid organ development; haemopoietic or lymphoid organ development; hemopoietic or lymphoid organ development
Parent terms: is a animal organ development; part of immune system development
Child terms with annotated genes: lymph node development (4); spleen development (8); mucosa-associated lymphoid tissue development (2); thymus development (10); bone marrow development (4)
